Organism: Homo sapiens
Source: Harmonizome dataset Biocarta Pathways
Set type: pathway
Association: protein-pathway associations from curated pathways
Measurement: association by literature curation

Genes (10):
ACACA, CPT1A, LEP, LEPR, PRKAA1, PRKAA2, PRKAB1, PRKAB2, PRKAG1, PRKAG2

Gene set: reversal of insulin resistance by leptin
Link: http://cgap.nci.nih.gov/Pathways/BioCarta/h_leptinPathway
